Organism: Homo sapiens
Source: Enrichr library Rare Diseases AutoRIF Gene Lists
Set type: genes associated with a disease
Resource: https://amp.pharm.mssm.edu/geneshot/

Genes (147):
ABCC6 ABO ACOX3 ADAMTS2 AEBP1 ALDH18A1 ALDH1A1 ALG8 ANKRD1 ATF4 ATF6 ATP6AP1 ATP6AP2 ATP6V0A2 ATP6V0A4 ATP6V0D2 ATP6V1A ATP6V1B1 ATP6V1E1 ATP6V1E2 ATP7A ATP7B B3GALT6 B3GAT3 BRAF
C3 C5 CA2 CAST CCN2 CCS CD44 CD68 CHST14 COG7 COIL COL1A1 COL1A2 COL3A1 COL5A1 COL5A2 CRTAP DNMT3A ECHS1 EFEMP1 EFEMP2 EGF ELN EMILIN1 EREG
ERN2 FAP FBLN5 FBN1 FES FGA FKBP14 FOS FOXD2 FRY GAMT GFAP GGCX GLA GORAB GSN GSS HAS2 HBEGF HEYL HRAS IFT122 IL23R INHA ITCH
KRAS KY LAT LHX8 LOX LOXL1 LRP5 LTBP4 MAK MANEA MAPRE2 MARCO MEN1 MMP8 MPG MSC MT-ATP6 MTOR NIN NMS NODAL NRAS NSD1 NSF PCOLCE
PLOD1 PMM2 PNP POLE PSMB8 PTDSS1 PTER PTGS2 PTH PTPN11 PYCR1 PYCR2 PYCR3 RAF1 RHO RIN2 RPE SHOC2 SKI SLC25A24 SLC2A10 SLC6A8 SMAD2 SMAD3 SOS2
SP1 SPARC SRI SRL ST6GALNAC3 STAR TALDO1 TBC1D10A TGFB1 TGFBR1 TGFBR2 THBS1 TNXB TTF1 TUBB TUBB1 UBC VCP VKORC1 VMA21 ZMPSTE24 ZNF469

Set: Cutis laxa
